uterus lumen
Mus musculus, Alliance of Genome Resources curated wild-type expression

Identifier: EMAPA:36273
Parent terms: part of uterus
Aspect: anatomical structure

Genes expressed here (1):
- Hspg2 (perlecan (heparan sulfate proteoglycan 2)): (TS28, immunohistochemistry) PMID:10352025
